Relations of Homo sapiens FLOT1 in MSigDB transcription factor motif sets, through Pathway Commons

FLOT1 has its expression controlled by ATP12A; FOXA2; FOXD3; FOXJ2; FOXL1; LHX3; PAX2; REL; RELA; SP1; VSX1; ZEB1.